# lll12

Organism: Homo sapiens
Source: Harmonizome dataset GeneRIF Biological Term Annotations
Set type: biological term
Association: gene-biological term associations from literature-supported statements describing functions of genes
Measurement: association by literature curation

Genes (7):
- BCL2 (BCL2 apoptosis regulator)
- BIRC5 (baculoviral IAP repeat containing 5)
- CASP3 (caspase 3)
- CCND1 (cyclin D1)
- IL6 (interleukin 6)
- PARP1 (poly(ADP-ribose) polymerase 1)
- STAT3 (signal transducer and activator of transcription 3)
